# immunoglobulin mediated immune response

Organism: Canis lupus familiaris
Source: Gene Ontology annotations
Aspect: biological process
Evidence codes: IBA biological aspect of ancestor; IEA electronic annotation

An immune response mediated by immunoglobulins, whether cell-bound or in solution.

Genes annotated directly: involved in, IEA (6):
CARD9, CD19, FCGR1A, FCGR2B, LOC478984, NFKBIZ

Genes annotated directly: involved in, IBA; IEA (6):
CSF2RB, FCER1A, FCER1G, FCRLB, IL2RB, IL9R

Genes annotated directly: involved in, IBA (42):
A0A8I3NWR3, A0A8I3P0H3, A0A8I3P2M2, A0A8I3P3T7, A0A8I3P4X4, A0A8I3P4Y5, A0A8I3P501, A0A8I3P6V2, A0A8I3P8U3, A0A8I3P941, A0A8I3PD67, A0A8I3PDU9, A0A8I3PL11, A0A8I3PQA6, A0A8I3PRE1, A0A8I3PT15, A0A8I3PTN6, A0A8I3PUA5, A0A8I3PUN5, A0A8I3PUP2, A0A8I3PUS1, A0A8I3PV91, A0A8I3PVB5, A0A8I3PVC4, A0A8I3PVG3,
A0A8I3PWK4, A0A8I3PXN9, A0A8I3PXQ9, A0A8I3PYF1, A0A8I3Q5E2, A0A8I3QCV8, A0A8I3QD99, A0A8I3QE86, A0A8I3QF04, A0A8I3S0G9, A0A8I3S0K3, A0A8I3S6H5, A0A8I3S9C3, A0A8I3SAS3, A0A8I3SAS7, P01784, P01785

Further genes annotated to more specific terms (19):
C1S, A0A8I3P2V1, A0A8I3P2N6, ZP3, EXOSC6, IGHM, P01874, A0A8I3PJN5, MSH2, C1QA, TRAF3IP2, BATF, A0A8I3NRC4, SANBR, CD40LG, A0A8I3S934, C1QB, C1QC, ZP2

Identifier: GO:0016064
Synonyms: antibody-mediated immune response
Parent terms: is a B cell mediated immunity
Child terms with annotated genes: immunoglobulin production involved in immunoglobulin-mediated immune response (7); type II hypersensitivity (3); humoral immune response mediated by circulating immunoglobulin (13)
